CDRT4 (Homo sapiens): relations recorded in curated interaction databases

CDRT4 interacts with SORT1 (BioGRID) [PMID 26496610]; VAC14 (IntAct/BioGRID) [PMID 25416956, 29892012, 32296183].